Organism: Xenopus laevis
Source: Gene Ontology annotations
Aspect: biological process
Evidence codes: IEA electronic annotation

Genes annotated directly (1):
- tap2.L (transporter 2, ATP-binding cassette, sub-family B (MDR/TAP) L homeolog): acts upstream of or within, IEA

GO term: antigen processing and presentation of endogenous peptide antigen via MHC class I
The process in which an antigen-presenting cell expresses a peptide antigen of endogenous origin on its cell surface in association with an MHC class I protein complex. The peptide antigen is typically, but not always, processed from a whole protein. Class I here refers to classical class I molecules.
Identifier: GO:0019885
Synonyms: endogenous peptide antigen processing and presentation via MHC class I
Parent terms: is a antigen processing and presentation of peptide antigen via MHC class I; is a antigen processing and presentation of endogenous peptide antigen
